Disease: Werner syndrome
Species: Homo sapiens
Database: GenCC gene-disease validity submissions
Identifier: MONDO:0010196

Genes (1):
- WRN (WRN RecQ like helicase): definitive (autosomal recessive, Ambry Genetics); definitive (autosomal recessive, ClinGen) PMID:8602509 PMID:8641691; strong (autosomal recessive, Labcorp Genetics (formerly Invitae)) PMID:10189141 PMID:16673358; supportive (autosomal recessive, Orphanet) PMID:16673358 PMID:20301687; 2 more
